Gene list: hbx
Species: Homo sapiens
Database: Harmonizome dataset GeneRIF Biological Term Annotations
Set type: biological term
Association: gene-biological term associations from literature-supported statements describing functions of genes
Measurement: association by literature curation

Genes (116):
ALOX5 MAP3K11 PIK3CA RHOC BCL3 CFLAR HLA-A CDC6 MAP2K7 JAK2 BAX MDM2 IKBKG CXCL10 TWIST1 GTF2F2 NFKB1 ETS1 IKBKB MUTYH NOTCH1 APC RASSF1 HIF1A ERCC2
VEGFA MAPK8 TERT PTEN CTNNB1 MTDH STAT3 IFNB1 CDKN1B POLR2E E4F1 AKT1 TGFB1 PIN1 TENT2 RARB MTA1 PDCD4 MAPK1 CCN2 CDKN2A MIA2 AR GSTP1 WNT3
URGCP CCNE1 XBP1 MIR373 HSPA1A IL32 MYC TP53 GNB5 SREBF1 HDAC1 ELAVL1 FUT2 NCOA3 MIR205 PTGS2 CDK2 ACO1 NOS2 BCL2L1 MCL1 IFNAR1 MIR122 RAF1 CDH1
RPS3A MIR16-1 CXCL9 MIR520B BCL2 PTTG1 MIR192 ID1 WNT5A TGFA TNFSF10 MYD88 CA9 SRC NFKB2 IL6 CEACAM1 MIR125A DNMT3A SKP2 GSK3B CAV1 MIR15A MET LAMTOR5
OGG1 MIF IRF3 MIR21 DNMT1 ATF6 MMP9 BIRC5 CCND1 DDB1 SMYD3 CASP3 MIR132 CDKN1A PRMT1 MFN2
